# thiamine pyrophosphate binding

Organism: Caenorhabditis elegans
Source: Gene Ontology annotations
Aspect: molecular function
Evidence codes: IBA biological aspect of ancestor; IEA electronic annotation

Binding to thiamine pyrophosphate, the diphosphoric ester of thiamine. Acts as a coenzyme of several (de)carboxylases, transketolases, and alpha-oxoacid dehydrogenases.

Genes annotated directly (5):
- hacl-1 (2-hydroxyacyl-CoA lyase): enables, IEA; IBA
- ogdh-1 (2-oxoglutarate dehydrogenase, mitochondrial;oxoglutarate dehydrogenase (succinyl-transferring)): enables, IEA
- ogdh-2 (Transketolase-like pyrimidine-binding domain-containing protein;putative 2-oxoadipate dehydrogenase complex component E1 homolog): enables, IEA
- T26C12.1 (2-hydroxyacyl-CoA lyase 2): enables, IEA
- tkt-1 (transketolase): enables, IBA

Identifier: GO:0030976
Synonyms: aneurine pyrophosphate binding; cocarboxylase binding; diphosphothiamin binding; thiamin pyrophosphate binding; TPP binding
Parent terms: is a vitamin binding; is a anion binding; is a cation binding; is a quaternary ammonium group binding; is a heterocyclic compound binding; is a sulfur compound binding
